LHX2 (Homo sapiens): relations recorded in MSigDB transcription factor motif sets

LHX2 has its expression controlled by E2F1; EBF2; ESRRA; ETS2; GTF3A; HIF1A; LEF1; REPIN1; SP1; SP3; TFAP2C; TFCP2; VDR; ZBTB14.